GO0050862 positive regulation of t cell receptor signaling pathway
Homo sapiens, miEAA, miRWalk GO mature

microRNAs (9):
- hsa-miR-1-3p
- hsa-miR-16-5p
- hsa-miR-17-5p
- hsa-miR-197-3p
- hsa-miR-30a-5p
- hsa-miR-335-5p
- hsa-miR-375-3p
- hsa-miR-484
- hsa-miR-98-5p
